Gene list: learning
Species: Homo sapiens
Database: Harmonizome dataset GO Biological Process Annotations 2025
Description: Any process in an organism in which a relatively long-lasting adaptive behavioral change occurs as the result of experience. (Gene Ontology, GO_0007612)
Link: http://amigo.geneontology.org/amigo/term/GO:0007612
Set type: biological process
Association: gene-biological process associations from curated gene annotations
Measurement: association by literature curation

Genes (45):
- METAP1 (methionyl aminopeptidase 1)
- LGMN (legumain)
- SLC8A2 (solute carrier family 8 member A2)
- SHANK3 (SH3 and multiple ankyrin repeat domains 3)
- TLR2 (toll like receptor 2)
- RELN (reelin)
- NLGN4X (neuroligin 4 X-linked)
- CIC (capicua transcriptional repressor)
- TH (tyrosine hydroxylase)
- SHANK1 (SH3 and multiple ankyrin repeat domains 1)
- APP (amyloid beta precursor protein)
- NLGN3 (neuroligin 3)
- BRSK1 (BR serine/threonine kinase 1)
- SYNJ1 (synaptojanin 1)
- LLGL1 (LLGL scribble cell polarity complex component 1)
- CLDN5 (claudin 5)
- INSR (insulin receptor)
- SHANK2 (SH3 and multiple ankyrin repeat domains 2)
- DRD2 (dopamine receptor D2)
- FYN (FYN proto-oncogene, Src family tyrosine kinase)
- SYT12 (synaptotagmin 12)
- SLC6A1 (solute carrier family 6 member 1)
- GPR88 (G protein-coupled receptor 88)
- NLGN4Y (neuroligin 4 Y-linked)
- STRA6 (signaling receptor and transporter of retinol STRA6)
- ATXN1L (ataxin 1 like)
- MAPK8IP2 (mitogen-activated protein kinase 8 interacting protein 2)
- NPAS4 (neuronal PAS domain protein 4)
- NRXN1 (neurexin 1)
- NRXN3 (neurexin 3)
- CHRNB2 (cholinergic receptor nicotinic beta 2 subunit)
- CNTNAP2 (contactin associated protein 2)
- ATXN1 (ataxin 1)
- DRD3 (dopamine receptor D3)
- SLC8A3 (solute carrier family 8 member A3)
- EIF2AK4 (eukaryotic translation initiation factor 2 alpha kinase 4)
- RGS14 (regulator of G protein signaling 14)
- PPP3CB (protein phosphatase 3 catalytic subunit beta)
- EPHB2 (EPH receptor B2)
- FGF13 (fibroblast growth factor 13)
- NTRK2 (neurotrophic receptor tyrosine kinase 2)
- PTN (pleiotrophin)
- ATAD1 (ATPase family AAA domain containing 1)
- YTHDF1 (YTH N6-methyladenosine RNA binding protein F1)
- CLN3 (CLN3 lysosomal/endosomal transmembrane protein, battenin)
